GO term: methionine adenosyltransferase complex
Species: Gallus gallus
Database: Gene Ontology annotations
Description: A multimeric enzyme complex composed of variable numbers of catalytic alpha subunits, and noncatalytic beta subunits. The beta subunits are believed to have a regulatory function. The enzyme complex catalyzes the synthesis of S-adenosylmethionine (AdoMet), which is the major methyl group donor, participating in the methylation of proteins, DNA, RNA, phospholipids, and other small molecules.
Identifier: GO:0048269
Synonyms: MAT complex
Parent terms: is a intracellular protein-containing complex; is a transferase complex
Aspect: cellular component
Evidence codes: IBA biological aspect of ancestor; IEA electronic annotation

Genes annotated directly (3):
- MAT1A (methionine adenosyltransferase 1A): part of, IEA
- MAT2B (methionine adenosyltransferase 2B): part of, IBA; IEA
- MAT2L2 (methionine adenosyltransferase 2 like 2): part of, IBA
